Organism: Drosophila melanogaster
Source: FlyBase gene groups

Members (16):
CARPB, CARPA, CAH6, CAH14, CAH15, CAH7, CAH1, CAH4, CAH16, CAH13, CAH5, CAH9, CAH2, CAH3, CAHbeta, CAH8

Gene group: Carbonic anhydrases (CA)
Identifier: FBgg0000885
Parent terms: subgroup of Hydro-lyases (HLYA)
